# Ubiquinone-2

Organism: Homo sapiens
Source: Harmonizome dataset HMDB Metabolites of Enzymes
Set type: metabolite
Association: protein-metabolite associations by manual literature curation
Measurement: association by literature curation

A compound composed of the 2,3-dimethoxy-5-methylbenzoquinone nucleus common to ubiquinones; and a side chain of two isoprenoid units. (Chemical Entities of Biological Interest Ontology, CHEBI_46372)

Genes (49):
NDUFS6, NDUFA11, UQCR10, UQCRB, NDUFV2, UQCRFS1, NDUFA13, NDUFB11, NDUFB3, NDUFS3, NDUFA2, NDUFA7, NDUFA8, UQCRC2, NDUFB7, UQCRH, COXFA4, NDUFA9, NDUFA12, ETFDH, CYC1, NDUFA6, NDUFAB1, NDUFC2, NDUFA3,
NDUFB5, SDHB, SDHA, NDUFA5, COXFA4L2, NDUFS5, SDHD, NDUFS2, NDUFB9, NDUFV1, COQ3, NDUFB1, NDUFS1, SDHC, UQCRQ, NDUFS8, UQCRC1, NDUFA1, UQCR11, NDUFS4, NDUFS7, NDUFA10, NDUFB4, NDUFB2

Link: http://www.hmdb.ca/metabolites/HMDB06709
